short vertebral column
Mus musculus, Mouse Genome Informatics, Mammalian Phenotype annotations of single-gene genotypes

decreased rostral-caudal length of the complete structure forming the rostral-caudal axis of the skeleton formed from the alternating segments of vertebra and intervertebral discs which support the spinal cord

Identifier: MP:0004704
Synonyms: decreased vertebral column length; short spinal axis; short spinal column; short spine
Parent terms: is a abnormal vertebral column morphology

Genes whose perturbation gives this phenotype (19):
- Jsr (jumbled spine and ribs): Jsr/Jsr<+> PMID:10051313; Jsr/Jsr PMID:10051313
- Fkbp8 (FK506 binding protein 8): Fkbp8<Gt(OST287985)Lex>/Fkbp8<Gt(OST287985)Lex> PMID:18003640
- Gnptab (N-acetylglucosamine-1-phosphate transferase, alpha and beta subunits): Gnptab<tm1Kkol>/Gnptab<tm1Kkol> PMID:24127423
- Wnt5a (WNT family member 5A): Wnt5a<tm1Amc>/Wnt5a<tm1Amc> PMID:12142021
- Bolt: Bolt/Bolt<+>
- Dll3 (delta like canonical Notch ligand 3): Dll3<pu>/Dll3<pu>
- Nkx3-2 (NK3 homeobox 2): Nkx3-2<tm1.1Tlu>/Nkx3-2<tm1.1Tlu> PMID:10572046; Nkx3-2<tm1Tlu>/Nkx3-2<tm1Tlu> PMID:10572046
- Tnfsf11 (tumor necrosis factor (ligand) superfamily, member 11): Tnfsf11<tm1Ywc>/Tnfsf11<tm1Ywc> PMID:10984520
- Tnni2 (troponin I, skeletal, fast 2): Tnni2<tm1Sgao>/Tnni2<+> PMID:25340332
- Nsdhl (NAD(P) dependent steroid dehydrogenase-like): Nsdhl<Bpa-5H>/Nsdhl<+>
- Col2a1 (collagen, type II, alpha 1): Col2a1<Dmm>/Col2a1<Dmm> PMID:8989518
- Chuk (conserved helix-loop-helix ubiquitous kinase): Chuk<tm1Mka>/Chuk<tm1Mka> PMID:10195896
- Npr2 (natriuretic peptide receptor 2): Npr2<cn>/Npr2<cn> PMID:5713631
- Acan (aggrecan): Acan<cmd>/Acan<cmd> PMID:632744
- Scs: Scs/Scs; Scs/+
- Smarcal1 (SNF2 related chromatin remodeling ATPase like 1): Smarcal1<tm1.1Cfbo>/Smarcal1<tm1.1Cfbo> PMID:22378147
- Mesp2 (mesoderm posterior 2): Mesp2<tm12Ysa>/Mesp2<tm12Ysa> PMID:18849530; Mesp2<tm13.1(cre/Esr1*)Ysa>/Mesp2<tm13.1(cre/Esr1*)Ysa> PMID:18849530
- Lbx1 (ladybird homeobox 1): Lbx1<em1Mwil>/Lbx1<em1Mwil> PMID:34906895
- Fgfr3 (fibroblast growth factor receptor 3): Fgfr3<tm1Cxd>/Fgfr3<tm1Cxd> PMID:9887329
